Organism: Homo sapiens
Source: miEAA, miRWalk GO mature

microRNAs (8):
hsa-miR-10a-5p hsa-miR-155-5p hsa-miR-192-5p hsa-miR-193b-3p hsa-miR-215-5p hsa-miR-335-5p hsa-miR-375-3p hsa-miR-615-3p

microRNA set: GO0016918 retinal binding
